PIGQ
Homo sapiens, miEAA, NPInter mature

microRNAs (17):
hsa-miR-103a-2-5p, hsa-miR-107, hsa-miR-15a-3p, hsa-miR-15b-3p, hsa-miR-16-1-3p, hsa-miR-195-3p, hsa-miR-3166, hsa-miR-370-3p, hsa-miR-424-3p, hsa-miR-449b-3p, hsa-miR-497-3p, hsa-miR-505-3p, hsa-miR-543, hsa-miR-615-3p, hsa-miR-6893-3p, hsa-miR-873-5p, hsa-miR-922
